# Delpire-McNeill Syndrome

Organism: Rattus norvegicus
Source: Rat Genome Database disease ontology annotations
Evidence codes: ISO sequence orthology

A neurodevelopmental disorder with highly variable manifestations. Patients present in infancy with global developmental delay, including motor, speech, and impaired intellectual development. (OMIM)

Genes annotated directly (1):
- Slc12a2 (solute carrier family 12 member 2): ISO from OMIM; ISO from ClinVar PMID:25741868

Identifier: DOID:9004923
Synonyms: DELMNES
Parent terms: is a syndrome; is a Neurodevelopmental Disorders
